# MP_TIGHT_SKIN

Organism: Mus musculus
Source: MSigDB 2026.2.Mm, Mammalian Phenotype Ontology

skin has a taut, stretched appearance

Members (14):
Chuk, Dgat2, Fst, Pnpla1, Kdf1, Irf6, Slc27a4, Abca12, Foxp3, Fbn1, Snap29, Col3a1, Tgm1, Ryr1

Exact source: MP:0001198
